Compound: THYMIDINE_TRIPHOSPHATE
Species: Homo sapiens
Database: Probes & Drugs

Targets (7):
- ERVW-4 (endogenous retrovirus group W member 4): biochemical pActivity 5.61
- P2RY2 (purinergic receptor P2Y2): cellular pActivity 6.32
- P2RY4 (pyrimidinergic receptor P2Y4): cellular pActivity 5.41
- P2RY6 (pyrimidinergic receptor P2Y6): cellular pActivity 6.85
- POLA1 (DNA polymerase alpha 1, catalytic subunit): biochemical pActivity 6.0
- POLG (DNA polymerase gamma, catalytic subunit): biochemical pActivity 4.1
- TK1 (thymidine kinase 1): biochemical pActivity 5.31
